Gene list: hsa-miR-3619-5p
Species: Homo sapiens
Database: Harmonizome dataset TargetScan Predicted Nonconserved microRNA Targets
Link: http://www.targetscan.org/cgi-bin/targetscan/vert_70/targetscan.cgi?mirg=hsa-miR-3619-5p
Set type: microRNA
Association: target gene-microRNA associations predicted using nonconserved miRNA seed sequences
Measurement: association by computational motif search

Genes (708):
APOL3 ACSL1 ST6GALNAC1 ARHGAP6 CBR4 UBL4B GSTZ1 FAABTP MMS19 KRTAP10-11 CIMAP1C VDR KCNMB4 PSMD10 HYI HOXA3 RBM34 NDUFAF3 UHMK1 INO80C ZNF341 SLC22A11 IBA57 APCDD1L PABIR1
SNX12 C1orf226 RAB3GAP2 TMED5 IKBKB SETDB2 ZNF564 HTR3E PRR23B RFESD TAFA4 OPRK1 MAP9 PTAR1 RPL37 KRTAP1-5 PGGT1B DBNDD1 UNC13C TEK AOPEP GATD3 ZNF488 PRIMA1 RECQL5
REEP4 ZNF33B NT5DC1 COMT ZMYM1 PSD4 TMSB4Y UBALD2 TMEM127 LSMEM1 ATP1A4 KLK10 TIMMDC1 SGCA YBEY CYB5D2 KIF4B ZNF326 HDAC1 PTH1R ENAH LURAP1 MYDGF RAB6C RIPOR2
DAPK2 HIP1 SYT15 IMP4 ANKLE1 ARHGEF10 CAPN11 PLEKHO2 ALDH1B1 ZNRF2 ARHGAP17 GLOD5 PITHD1 ZNF782 GYPC GPKOW MFSD6L STK32B CCDC42 DFFB C15orf32 ZNFX1 SLC6A13 PNPLA2 GALNT10
NOS3 ZNF214 TXNL4B TMPRSS2 CEP85 CRACR2A ARFGEF2 PFAS SARM1 SLC7A6OS PDE5A RIN1 SEPTIN4 CLDN5 CUBN TTLL1 DHRS12 ACVRL1 ZNF780A RBM20 HMGN4 FKBP10 SLC35F2 ALS2 MED10
BAX INHBC TNFSF10 NYAP2 CYTH2 THAP11 SLC6A2 CEACAM4 KIF16B ACP3 CHRNE NUAK2 AEBP1 RPH3A ZFP82 FEM1A PRDM10 CCDC134 GRIN2A KRTAP2-1 MXRA8 KRTAP2-2 OPA3 ASF1B MTCL2
GPA33 UGT2A1 RXFP2 PRICKLE4 CCDC57 KRT5 SMYD5 COL4A6 GRAPL FBLIM1 TTC38 UGT2A2 GPATCH1 TGM2 PADI2 CHRNA10 UGGT2 CDC25B RNF5 GPR6 GLYAT ETS1 SLC20A1 SOCS2 TNFAIP1
CARINH SRRM3 TRAF5 DOK2 FGF1 CTSS SMARCC2 ALDH3A1 ASTN1 RIPPLY3 SERPINA1 MTR XBP1 UTS2B PYGO2 TBC1D17 CERK GLIPR2 ITGAL NALF1 MT3 F8 MFAP4 FAM222A PROP1
CNIH1 NTRK3 FAM234A NDUFC2 TBPL1 DSCR4 CES3 TMEM216 WFDC5 PPP1R8 LFNG KIFC2 DIDO1 TASOR ZSCAN30 DGCR2 ZC3H4 SOCS5 MISP SEMA4F BBS4 UBR3 TRIM59 ASXL1 CDR2L
SPIRE1 EXOC2 ZNF33A RSAD1 TMTC4 SYT12 LRTM2 TUT4 ACP2 PWWP2A DLGAP1 LAMTOR3 RNASE6 UBQLNL LTF BTBD1 DGKG NECTIN1 CHI3L1 NCKAP1 CEP44 TMPRSS13 TRDN WAC METTL13
WNT8B NMB C2CD2L CEACAM21 GID8 GIT2 PMVK CAND1 IL33 SNAPC4 HOPX MAP6 MAPK3 CYB561 CDC14A NSFL1C MAGEB2 PLBD2 CARTPT PEX10 COL4A3 AK1 TMEM245 PDXP TRPC5
COA8 MAP3K14 TMEM14A MBLAC2 NDUFAF4 SH2D5 CNKSR2 SPATA13 SPNS2 SAR1A JAG1 PLSCR4 ARL6IP6 DDX11 VANGL2 BIRC7 BCKDHB HR SLC13A1 PVRIG PPP1R1A TTC39B PCDH20 BORCS6 PRSS16
ZNF12 RAB3GAP1 TLDC2 SLC6A3 MLXIP NADK POU2AF1 MIMS1 IP6K1 VPS26A IHO1 CPXM2 PITPNM2 TSEN2 GYPE MED15 KCTD15 CYRIB CCDC137 FAM131A DEUP1 SLC25A42 PLXNA4 PARP14 DERA
ARHGAP10 TULP4 ABCC5 TYMSOS NHLRC3 GLE1 ZKSCAN3 HNF1A TMEM132E CBX2 TMCC2 FOXP1 TGM4 RNFT2 MVB12B MAFF CDC42BPB ENTREP3 GCFC2 TTLL12 BTN2A1 LRRFIP1 QSOX2 IPO7 EEF1A1
ESPNL SLC12A6 JAML RIMBP2 SLC13A3 SLC1A5 ROR2 NISCH ARHGAP35 RGS22 USP15 ATG7 GNAO1 TDRKH PMPCB ADGB RPIA SUSD1 P2RY8 GINS3 SLC52A3 PLK4 MARVELD1 NRG4 ELFN2
RNF214 AKR1C2 SLC16A10 CREBL2 CD38 LRP4 UPP1 MAPK1 CELF5 HAP1 PROK1 SLC36A1 KCNN1 TTC27 SORBS1 GLYCTK RBM14 SNHG28 CEND1 ACAT1 KCNB1 CAPNS1 ZDHHC7 C11orf21 PHF20L1
TUBB8 SKA1 UFM1 RGS16 TMPPE ATP2A3 AK8 DOK7 ZNF749 ZNF662 DGCR6L LCT SIT1 NXNL2 ARHGAP18 SIGMAR1 TYRO3 ZNF2 LEKR1 VGLL2 RNF8 VASH1 ARHGAP42 BRAP FAM220A
LGALS8 CLDN23 LAIR1 RBX1 MXRA5 CALB2 MAGEB4 SNX24 NAGPA FOSL2 NOMO1 KRT78 FAM91A1 DBH ATP6V1E1 FOXI2 DGCR6 TMEM43 OXR1 ALPK2 HCLS1 GPR26 ESR1 ERC2 PODN
PRDM4 DCTN4 NAA11 PATE4 NR4A3 POLR2A QTRT2 EXOC3-AS1 COPS2 MS4A2 TLR5 PTPN18 LSM11 PHACTR3 PDK2 USP20 IL3 LYSMD2 ATP6V1C2 PDE4A TSPYL6 TMEM258 DEFB119 SAMD10 BHLHE40
MED11 POTEM MIEF1 P2RY2 SALL2 SLC25A6 PTAFR COLGALT1 TRIP6 ADGRF2P NOMO3 KCNK10 BEND2 STK26 SLC22A15 ACSBG2 FCRL1 COA7 NSRP1 GPX4 ADPRM PAPOLG MCUR1 DNM1 FBXO25
EDRF1 COL4A5 MYT1L EIF4A3 OAS2 PRXL2C OSTC FAM163A RAB6D ACOXL NCS1 KSR1 USP19 TMEM87A LRCH1 MYO15A LOC389831 PID1 MED19 PUM1 SMIM3 CCDC144NL PTK6 RAD51D GPLD1
NFIA KLLN DHX8 PLXNB3 GYPB RGS9 EPS8L2 FBXO17 TAFA2 KCNJ5-AS1 PLXDC1 PCYOX1 ALOX12 IFNAR1 PDXK PURB WDTC1 PADI1 ZNF69 PHOX2B TGIF2LY ERC1 ZNF443 CLRN1 DEDD2
DDX52 RAB3B PGRMC2 PAK6 SHROOM3 DGAT1 ING1 AHDC1 FBXO32 SSBP3 PRCD GRIK2 ABCB10 LARP1B PCTP CLSTN1 LPAR3 CNTN2 EMCN KRTAP5-4 GABARAP MRPS25 CPSF2 COX19 SLC4A8
TSGA13 NT5DC3 ATPAF1 CMBL MMAB PALD1 ZNF48 PIGZ FYRD1 RNF169 FLYWCH1 SLC1A4 NIPAL4 TDRD1 FBP1 GIGYF1 MRPL30 ZNF491 HAMP TRA2B ZNF799 SYNJ2 ARHGEF3 ACAA1 ARL2BP
SERPIND1 PGPEP1 HPS4 GCNT3 B4GALT2 HAGH GGA1 ERP29 APOD ULK2 ARNT2 TIGD5 DHRS4L1 CKAP5 CDRT4 POLD4 TRAK1 RGSL1 RIPPLY1 TXN2 LINC02874 TP53TG3C WWOX CD27 TMEM101
MIEF2 SLC9C1 TRAF7 FAM161B HOXC4 KMT5B INTS7 GJB4 SIN3A BHMT2 COL6A3 TVP23C-CDRT4 ATM AGFG2 KBTBD12 SEMA5A ARSB TMIE KCNC4 TRAF1 TMEM45B SNX20 SOBP TRIAP1 ZFYVE1
FZD3 ATF7IP2 DOLPP1 ADAR BEAN1 CCN5 COA3 C1orf210 NXPH4 RFC1 ETFRF1 OGDHL NAA60 ATXN7L3 TRIM7 SSX2IP CYTH3 CYB5R5 QKI HSD3B2 SYNCRIP SRSF7 SLC25A44 UBE4B LAMC3
ZNF436 DNAAF8 FRMD1 KIAA1549 CGNL1 UBE2D4 CPTP COG5 FOXD4L1 TMEM51 F2R CBLN3 NIPSNAP1 TARM1 GALNT18 UQCR11 NR4A1 RNF115 CD58 LPIN2 SLC6A12 ZSCAN23 PARP16 DNAJB9 ISCU
NRL CRIP2 B3GNT4 BFSP2 SCP2 PSMD2 DHRS4L2 NUCB1
